# Autosomal Dominant Polycystic Kidney Disease

Organism: Homo sapiens
Source: miEAA, HMDD precursor

microRNAs (1):
- hsa-mir-501
